Organism: Rattus norvegicus
Source: miEAA, GO Annotations indirect mature

microRNAs (1):
rno-miR-29a-3p

microRNA set: response to fungus (GO:0009620)
